GO term: fatty acid ligase activity
Species: Canis lupus familiaris
Database: Gene Ontology annotations
Description: Catalysis of the ligation of a fatty acid to an acceptor, coupled to the hydrolysis of ATP.
Identifier: GO:0015645
Synonyms: fatty-acid ligase activity
Parent terms: is a acid-thiol ligase activity; is a ATP-dependent activity
Child terms with annotated genes: fatty acid-CoA ligase activity (24)
Aspect: molecular function
Evidence codes: IBA biological aspect of ancestor; IEA electronic annotation

Genes annotated directly (4):
- ACSM3 (acyl-CoA synthetase medium chain family member 3): enables, IBA; IEA
- ACSM5 (acyl-CoA synthetase medium chain family member 5): enables, IBA; IEA
- LOC479821 (acyl-coenzyme A synthetase ACSM4, mitochondrial): enables, IBA; IEA
- LOC479822 (acyl-coenzyme A synthetase ACSM2A, mitochondrial): enables, IEA

Further genes annotated to more specific terms (20):
ACSBG1, ACSBG2, ACSBG3, ACSF2, ACSF3, ACSL1, ACSL3, ACSL4, ACSL5, ACSL6, ACSS1, ACSS2, ACSS3, LOC119869267, SLC27A1, SLC27A2, SLC27A3, SLC27A4, SLC27A5, SLC27A6
